Organism: Homo sapiens
Source: Probes & Drugs

Targets (6):
- FFP: biochemical pActivity 4.75
- HTT (huntingtin): biochemical pActivity 4.45
- LMNA (lamin A/C): biochemical pActivity 4.45
- MAPT (microtubule associated protein tau): biochemical pActivity 5.0
- NPSR1 (neuropeptide S receptor 1): biochemical pActivity 4.9
- TSHR (thyroid stimulating hormone receptor): biochemical pActivity 5.9

Compound: PD227439
